# glucosidase activity

Organism: Mus musculus
Source: miEAA, miRPathDB GO Molecular function mature

microRNAs (1):
- mmu-miR-31-5p
